# 3-oxoacyl-[acyl-carrier-protein] reductase (NADPH) activity

Organism: Drosophila melanogaster
Source: Gene Ontology annotations
Aspect: molecular function
Evidence codes: IEA electronic annotation; ISS sequence or structural similarity

Catalysis of the reaction: (3R)-3-hydroxyacyl-[acyl-carrier protein] + NADP+ = 3-oxoacyl-[acyl-carrier protein] + NADPH + H+.

Genes annotated directly (4):
- FASN2 (Fatty acid synthase 2): enables, IEA
- FASN1 (Fatty acid synthase 1): enables, IEA
- CG3603 (uncharacterized protein): enables, ISS
- FASN3 (Fatty acid synthase 3): enables, IEA

Identifier: GO:0004316
Synonyms: 3-oxoacyl-[acyl-carrier protein] reductase activity; 3-oxoacyl-ACP reductase activity
Parent terms: is a oxidoreductase activity, acting on the CH-OH group of donors, NAD or NADP as acceptor
